schizophrenia 18
Mus musculus, Alliance of Genome Resources disease annotations

A schizophrenia that has material basis in a mutation of the SLC1A1 gene on chromosome 9p24.2.

Identifier: DOID:0070093
Synonyms: schizophrenia susceptibility 18; SCZD18
Parent terms: is a monogenic disease; is a schizophrenia
Evidence codes: IEA electronic annotation

Associated genes (1):
- Slc1a1 (solute carrier family 1 (neuronal/epithelial high affinity glutamate transporter, system Xag), member 1): implicated via orthology, IEA based on SLC1A1 (Hsa)
